microRNA set: post-transcriptional tethering of RNA polymerase II gene DNA at nuclear periphery (GO:0000973)
Species: Homo sapiens
Database: miEAA, GO Annotations indirect mature

microRNAs (66):
- hsa-miR-1205
- hsa-miR-4314
- hsa-miR-21-3p
- hsa-miR-18a-3p
- hsa-miR-4529-5p
- hsa-miR-6779-3p
- hsa-miR-4722-3p
- hsa-miR-6894-3p
- hsa-miR-20a-5p
- hsa-miR-7108-5p
- hsa-miR-1226-3p
- hsa-miR-6727-3p
- hsa-miR-3651
- hsa-miR-4717-3p
- hsa-miR-6511b-5p
- hsa-miR-1260b
- hsa-miR-3934-5p
- hsa-miR-6506-5p
- hsa-miR-644a
- hsa-miR-6817-5p
- hsa-miR-1279
- hsa-miR-6090
- hsa-miR-30a-3p
- hsa-miR-129-1-3p
- hsa-miR-17-3p
- hsa-miR-6811-5p
- hsa-miR-16-5p
- hsa-miR-3156-3p
- hsa-miR-4769-3p
- hsa-miR-93-5p
- hsa-miR-619-5p
- hsa-miR-663b
- hsa-miR-188-3p
- hsa-miR-6827-5p
- hsa-miR-514a-5p
- hsa-miR-3187-3p
- hsa-miR-5591-3p
- hsa-miR-4726-3p
- hsa-miR-330-5p
- hsa-miR-18b-3p
- hsa-miR-1260a
- hsa-miR-216b-5p
- hsa-miR-5591-5p
- hsa-miR-1184
- hsa-miR-34a-5p
- hsa-miR-519d-3p
- hsa-miR-6514-3p
- hsa-miR-204-3p
- hsa-miR-98-5p
- hsa-miR-4646-5p
- hsa-miR-106b-5p
- hsa-miR-4324
- hsa-miR-6726-5p
- hsa-miR-3192-5p
- hsa-miR-153-5p
- hsa-miR-326
- hsa-miR-20b-5p
- hsa-miR-129-2-3p
- hsa-miR-17-5p
- hsa-miR-4687-5p
- hsa-miR-920
- hsa-miR-3158-5p
- hsa-miR-149-5p
- hsa-miR-4300
- hsa-miR-652-3p
- hsa-miR-122b-3p
